GO term: cell communication involved in cardiac conduction
Species: Mus musculus
Database: Gene Ontology annotations
Description: Any process that mediates interactions between a cell and its surroundings that contributes to the process of cardiac conduction. Encompasses interactions such as signaling or attachment between one cell and another cell, between a cell and an extracellular matrix, or between a cell and any other aspect of its environment.
Identifier: GO:0086065
Parent terms: is a cell communication; part of cardiac conduction
Child terms with annotated genes: cell communication by electrical coupling involved in cardiac conduction (6); atrial cardiac muscle cell to AV node cell communication (12); AV node cell to bundle of His cell communication (10); Purkinje myocyte to ventricular cardiac muscle cell communication (4); bundle of His cell to Purkinje myocyte communication (14); SA node cell to atrial cardiac muscle cell communication (7)
Aspect: biological process
Evidence codes: IDA direct assay; IMP mutant phenotype

Genes annotated directly (4):
- Cacna1c (calcium channel, voltage-dependent, L type, alpha 1C subunit): acts upstream of or within, IDA (occurs in cardiac muscle cell) PMID:32109384
- Gja5 (gap junction protein, alpha 5): acts upstream of or within, IMP PMID:10747000
- Kcnd3 (potassium voltage-gated channel, Shal-related family, member 3): acts upstream of or within, IMP (occurs in cardiac muscle cell) PMID:32109384
- Scn5a (sodium channel, voltage-gated, type V, alpha): acts upstream of or within, IMP (occurs in cardiac muscle cell) PMID:32109384

Further genes annotated to more specific terms (30):
- Scn4b (sodium channel, type IV, beta)
- Cxadr (coxsackie virus and adenovirus receptor)
- Trpm4 (transient receptor potential cation channel, subfamily M, member 4)
- Jup (junction plakoglobin)
- Dsp (desmoplakin)
- Kcnq1 (potassium voltage-gated channel, subfamily Q, member 1)
- Hcn4 (hyperpolarization-activated, cyclic nucleotide-gated K+ 4)
- Kcna5 (potassium voltage-gated channel, shaker-related subfamily, member 5)
- Kcnj5 (potassium inwardly-rectifying channel, subfamily J, member 5)
- Scn3b (sodium channel, voltage-gated, type III, beta)
- Dsc2 (desmocollin 2)
- Ryr2 (ryanodine receptor 2, cardiac)
- Gja1 (gap junction protein, alpha 1)
- Kcne5 (potassium voltage-gated channel subfamily E regulatory subunit 5)
- Kcnn2 (potassium intermediate/small conductance calcium-activated channel, subfamily N, member 2)
- Tnni3k (TNNI3 interacting kinase)
- Pkp2 (plakophilin 2)
- Scn10a (sodium channel, voltage-gated, type X, alpha)
- Dsg2 (desmoglein 2)
- Gjd3 (gap junction protein, delta 3)
- Tbx5 (T-box 5)
- Ank2 (ankyrin 2, brain)
- Cacnb2 (calcium channel, voltage-dependent, beta 2 subunit)
- Cacna1d (calcium channel, voltage-dependent, L type, alpha 1D subunit)
- Nup155 (nucleoporin 155)
- Cacna2d1 (calcium channel, voltage-dependent, alpha2/delta subunit 1)
- Scn1b (sodium channel, voltage-gated, type I, beta)
- Gjc1 (gap junction protein, gamma 1)
- Slc8a1 (solute carrier family 8 (sodium/calcium exchanger), member 1)
- Ctnna3 (catenin alpha 3)
